Organism: Caenorhabditis elegans
Source: Gene Ontology annotations
Aspect: molecular function
Evidence codes: IBA biological aspect of ancestor; IEA electronic annotation; IPI physical interaction

Genes annotated directly (4):
- set-11 (SET domain-containing protein): enables, IEA
- taf-3 (PHD-type domain-containing protein): enables, IBA
- ape-1 (Apoptotic enhancer 1 protein): enables, IPI with cep-1 PMID:12524540; IEA; IBA
- prmt-5 (Protein arginine N-methyltransferase 5): enables, IPI with cep-1 PMID:19521535

GO term: p53 binding
Binding to one of the p53 family of proteins.
Identifier: GO:0002039
Parent terms: is a protein binding
